Organism: Homo sapiens
Source: ChEA3 tissue library, upper GI
Content: genes co-expressed with the factor in samples of this tissue

Co-expressed genes (300):
CTB-85P21.1 RP11-613C6.4 INSM2 FAM90A14 RP11-374M1.10 FAM90A3 FAM90A18 FAM90A19 FAM90A16 FAM90A9 HNRNPA1P2 STRADBP1 CUBNP2 FAM90A15 FAM90A5 VN1R12P AP000949.1 RPS24P7 CICP9 MAGEB16 RP11-751K21.1 PTTG3P RP11-343B5.1 TSHB CBY2
C4orf46 SLC18B1 GLIPR1L1 RYKP1 CTSLP8 INS-IGF2 RP11-317B17.3 C1orf56 LRRN1 RP11-383G10.3 RAG1 PCDHA13 RP11-409K15.1 HNRNPA1P36 ERP29 RP4-641G12.3 ZRANB3 RP11-568J23.1 MTND1P32 ALDH1A2 DPY19L2P4 RP1-181J22.1 DNAJB5 ZNF75D RPL21P119
ZNF528 RABEPK BMP5 GOLPH3 CTC-512J14.1 LRRC74A GPR88 RP11-372E1.1 CCDC74BP1 ISL2 RP11-356M20.2 FMO6P LRRC4B OGA RP11-7F17.1 MARCHF7 GDF5-AS1 PLEKHG7 DDI2 MACROH2A2 RP11-680H20.1 CHRD RP11-383J24.2 FO538757.1 RP13-347D8.7
PKD2 HSP90AA4P ZEB2P1 NAGA RCOR2 DAND5 ZGRF1 SEMA5A ZNF428 CTD-2090I13.3 RP11-166J5.1 RND2 COG3 ZNF235 DCAF17 KDM3A CD40LG KIDINS220 AC098614.1 PRKAR1A CPLX2 ZNF587B CDC73 RP11-848G14.5 BCLAF1
DMXL2 KIF26B ERI1 SMIM3 GRID2IP PTBP2 RP11-392O18.2 FAM180B MORF4L1P1 RP11-123M21.2 TNRC18P3 THAP10 ZNF852 RP11-304F15.5 SLC25A20 ARL6IP1 NUCKS1 RP11-114H23.3 PAFAH1B1 RP11-63K6.4 IKZF5 CTD-3141N22.1 CELF3 RPSAP44 DRAP1
RP11-692M12.5 IL17RB PI4K2A RP11-490K7.1 RP11-342F17.1 RP1-161C16.1 MTMR9 ITGAD RPL32P31 LGSN IL1RAP RP11-227H15.7 AC092638.1 VEGFB TRIM59 RP11-548K12.6 RP11-178L8.4 RASA3 RP11-309L24.6 RFC3 TBX6 RPS27P23 RPL35AP26 RP11-393N4.2 RP1-6P5.2
PCDHB16 ZNF730 ARL5C CYP39A1 RNF39 TRAIP RPLP1P13 KCTD17 AC092641.2 LMF1 PLK4 TREX2 MPZ FTOP1 KCNC1 PPID DCAF8L2 DSCR8 RPS27AP2 EEF1GP7 BNIP3P33 HYI GPR137 GIN1 ZNF534
ENO3 RABL3 ZNF782 LIPT2 HSPA13 CXCR5 SETP2 RPL29P19 AC108463.2 SSTR3 LNPK LMNTD1 GEMIN2 CNTROB ACBD5 VLDLR RP11-408E1.1 TMPOP2 RAB5B NPY6RP EEF1A1P9 REEP6 HPCA POC5 RORC
CTDSPL2 PCDH18 ZBED8L EXOC8 CLEC4M PMCH FBLL1 LRRN3 RP11-159H3.1 NPTXR RPL15P3 GSTA9P RPL41P2 KIT SLC25A46 DCTN4 EFCAB12 SUFU RAP2A AP000662.9 ANKRD50 HPCAL4 RPL21P6 IFI27L1 MACROH2A1
OLFM2 KIF18A PHF14 SLC25A38 NDUFS2 RP11-1094M14.1 PCDHGC3 DNAJC13 UBE2S ZPBP MYNN RP11-366M4.11 RP11-16F15.2 DPAGT1 CDC20P1 XCL1 CALCB OPRL1 SPATA9 NREP JAZF1 ZNF496 EEF1A1P12 MRPL35 WDR83
FAM24B HMGN1P10 ZSCAN2 YJEFN3 CSRNP3 ZNF827 RP11-763B22.11 WDR7 CDKN2C PIM2 PANX2 GOLGA8J PLPPR4 PCDHAC2 GPR19 IFT52 ZNF76 FBN2 ODC1 RPL29P12 RPL7AP71 FTLP3 HECTD2 ARL6 ADAM7
PNRC1 BUB1B-PAK6 PALM2AKAP2 FAM133A MCTS1 GTF2H4 PPT2 COX11 SSX5 RP11-175B9.3 GUSBP1 PNPLA4 NUP153 COL4A5 ROGDI RP11-722G7.1 PAPLN XPO4 SULF1 RRP1 ACSS3 TOP1 NFYC STRADA MAP3K1

Transcription factor: RFX7 (regulatory factor X7)
